# GABBR1

Organism: Homo sapiens
Source: miEAA, miRTarBase mature

microRNAs (8):
- hsa-miR-106b-5p
- hsa-miR-17-5p
- hsa-miR-20a-5p
- hsa-miR-20b-5p
- hsa-miR-26b-5p
- hsa-miR-335-5p
- hsa-miR-519d-3p
- hsa-miR-93-5p
